Organism: Mus musculus
Source: Alliance of Genome Resources disease annotations
Evidence codes: IEA electronic annotation

Associated genes (1):
- Bdp1 (B double prime 1, subunit of RNA polymerase III transcription initiation factor IIIB): implicated via orthology, IEA based on BDP1 (Hsa)

Disease: autosomal recessive nonsyndromic deafness 112
An autosomal recessive nonsyndromic deafness characterized by postlingual progressive sensorineural hearing impairment that has material basis in homozygous or compound heterozygous mutation in the BDP1 gene on chromosome 5q13.2.
Identifier: DOID:0111637
Synonyms: autosomal recessive deafness 112; BDP1-RELATED CONDITION; DFNB112; HEARING LOSS, AUTOSOMAL RECESSIVE 112
Parent terms: is a autosomal recessive nonsyndromic deafness
